Bardet-Biedl syndrome 13
Homo sapiens, Alliance of Genome Resources disease annotations

A Bardet-Biedl syndrome that has material basis in compound heterozygous mutation in the MKS1 gene on chromosome 17q22.

Identifier: DOID:0110135
Synonyms: BBS13
Parent terms: is a Bardet-Biedl syndrome
Evidence codes: IAGP association of genotype and phenotype

Associated genes (1):
- MKS1 (MKS transition zone complex subunit 1): implicated, IAGP
